Organism: Homo sapiens
Source: GenCC gene-disease validity submissions

Genes (1):
- SLC5A1 (solute carrier family 5 member 1): definitive (autosomal recessive, Ambry Genetics); strong (autosomal recessive, Labcorp Genetics (formerly Invitae)) PMID:8563765 PMID:10036327; supportive (autosomal recessive, Orphanet) PMID:8563765 PMID:12139397; strong (autosomal recessive, PanelApp Australia) PMID:20486940 PMID:32946683

Disease: glucose-galactose malabsorption
Identifier: MONDO:0011731
